Gene list: hsa-miR-563
Species: Homo sapiens
Database: Enrichr library TargetScan microRNA 2017
Set type: predicted targets of a microRNA
Resource: http://www.targetscan.org/

Genes (1387):
HEATR6, TFRC, MRPS30, ZFP14, TRERF1, DLD, SIRPB2, STIM2, SLC41A1, RSPO3, PPP1CB, ZNF540, SAMD9, SLC22A2, GPR180, TIGIT, STAC, SPAG9, RPS6KL1, ATP2A2, ZNF566, RFPL4B, TRPS1, PDGFRA, RHOBTB3,
P2RY8, CPN2, GPR179, HS3ST5, KCTD15, SNHG28, KBTBD12, HOOK3, SETX, SEC22B, SETBP1, CARD19, SMC1A, LMAN2L, NAA11, STRIP2, CLEC12B, CCNG2, PHAF1, CCP110, KCNN1, FABP2, PTGFR, SMPD1, GTPBP10,
SETD4, HSPB8, CDKL5, VEZF1, SH3BP2, SP3, COL3A1, ZNHIT6, NTRK2, LYRM2, KCNJ9, MOBP, CEBPZ, DHRSX, FREM2, ORC4, TMCC3, GTPBP1, EFEMP1, CD99, COL23A1, KCNN3, UNC5C, KIF9, PIK3AP1,
RTN1, ATF7, KRT34, EREG, ANKRD49, PATE2, DOCK5, ACOX1, TCF3, MDFIC, CPNE3, PXMP4, CPA4, C1orf116, CHST6, ZFP3, GJB3, TRIM37, SPRN, TTC39A, GOLGA2, RAB8A, C20orf203, EVI2A, PDXP,
POLR1B, TPRG1, LPL, CNBP, BDKRB2, CISD2, SECISBP2L, BSN, HLA-E, KLHL13, DCAF12, LHX1, ZNF701, CRKL, ZBBX, RPL15, APBA1, TSPEAR, STC2, RGPD2, NIPAL4, SSH2, PCGF3, DNAI2, COX15,
SYTL4, ZNF714, KCNS1, GRIN2B, SCRN1, GOLGA8B, TCERG1, TXNDC16, AP2B1, ANTXR1, ALDH1L2, RAC2, KLHL24, CD200R1, IGLON5, ZNF140, ASAP1, LYRM7, KREMEN1, KRABD4, HS6ST3, SLC34A1, EXTL1, XPR1, NEDD4,
BAAT, PPP1R2, RAB14, ANKFY1, ANKRD13A, MICAL3, CNN2, SLC25A32, CHRNA2, AFF4, PRR3, FBN1, HELZ, ZNF365, DNAI1, RNF111, CCL22, SPIN4, WFDC13, THEM4, TRIM25, CCR2, ANO3, IL17RA, LINGO4,
ANKH, MARCKS, XIAP, HOXB9, FEV, SEMA6D, MDGA2, CLDND1, GZF1, ELAVL4, GPX3, MXD1, GRIK2, MAP4K4, CRPPA, IFNGR1, CST9, CD300E, AUTS2, HNRNPA2B1, DICER1, OPRL1, LURAP1L, WWC1, GLT1D1,
SEPTIN6, GORAB, MYBL1, AFF3, DPYD, PPARA, ZFP36L2, DNAJB1, UFM1, MAGOHB, HTR3D, ZDHHC2, SIKE1, MCM10, RPE65, UQCC3, NPAS3, CLIC5, KDM6A, TNS4, KATNAL1, N4BP2L2, PAX3, FBXL18, USP29,
WDR35, PAQR8, SZT2, UBASH3B, SRSF4, DZIP1, SORCS3, CYB5R5, CYP3A7, CLDN16, BCAM, IRAK4, IL13RA1, KHDRBS2, LMBR1, SGCD, RUNX1T1, HCAR3, NOTO, A1CF, CTXN1, HMHB1, INPP4B, REPS2, RAD51B,
PLGLB1, CA13, BMPR1A, NCEH1, LHFPL5, ASIC1, MCMDC2, FAM111A, AMZ1, SLC16A14, EIF3A, TRIAP1, SLMAP, NRIP1, NAA30, VTA1, NEFL, SMARCA5, SLC38A2, RUMY4, JAG2, STAG2, ECM2, CPPED1, ZNF185,
CUX2, PAX7, KRTAP5-10, ODAD2, IGSF1, ZNF737, NCBP1, ABLIM3, FBXW8, PLEKHA6, KIF13A, POLI, BCL2, BCL3, SSPN, THBS2, ABTB3, SH3RF3, ADAMTS6, H6PD, TMC7, ZNF589, BMP3, GALNT7, ZNF264,
DYNAP, SPZ1, VDR, LDLRAD4, PEG3, RPS6KA3, MAL2, FAM120C, PCP4, GNPNAT1, MYRIP, GSTM1, DIXDC1, CCDC85C, LMNTD1, BMPR2, COMMD3-BMI1, GOLGA6L9, FRMD4A, SLC30A5, SYCE1, FAM76B, TMEM150C, TENT5C, TMEM87B,
UNC5D, TAB3, IGFBP5, ADGRA2, CD200R1L, C1orf94, ZNF532, ZNF592, TMEM95, TRIL, TMEM43, MID1, TMEM25, ST8SIA3, DHX32, ELK4, IKZF1, TNFSF9, POGK, SENP6, ZNF614, GPANK1, SLK, B3GALT6, PPFIA2,
ERCC4, GPR83, CNTN4, GATAD2B, BCAS3, CENPP, MYO5A, SRRM4, CREG2, GPD2, C1orf50, ILRUN, ULBP1, CAP1, EMX2, RASA1, LIN28B, CENPC, CCDC146, ZNF652, SEMA4D, PPP6R1, TCHP, HOMEZ, CD164L2,
TRMT2A, CDIP1, WBP2NL, SCHIP1, TCF12, NAT14, FMR1, PCDH18, HTATIP2, ARL13A, PDE4D, B3GNT9, KCNG3, SLC2A10, DLG2, BPNT1, SDC4, MAF1, CDC40, TSPYL5, TNFAIP3, ATP8B3, SLC16A1, ARHGEF12, CRISP1,
KIF1A, VAX1, FANCA, LIMS2, RALGPS1, AEBP2, EPG5, SHISAL1, COX20, PRKCI, GOLGA6D, KIAA1328, PLPP3, IFT70A, TRAF4, UBE2L3, EPB41L1, CXCL1, ZNF398, NHERF4, ARSJ, DEFB119, ZKSCAN2, PNMA8A, STN1,
FERRY3, PLLP, KRT76, CXCL12, STRA6, GATC, ANP32B, USP14, OSBPL11, KRTAP4-4, PIGM, AHCYL2, EXOC2, TMCO1, MAP1A, RHOF, SOX15, ZKSCAN1, KLRK1, CALCRL, IGF2R, MRPL30, SHB, CAV1, PRSS46P,
C1QTNF8, OPA1, MID2, COL10A1, ZCCHC24, PET117, DCX, PDE11A, CEACAM8, MAP3K13, BACH1, TXLNA, FBXL20, CDH8, TTC28, PCDH15, USP45, PDPK1, ADGRA1, DCAF7, ASPH, PRKACB, MFAP3, VPS13B, QKI,
PJA2, ANKRD40, SLC15A2, ETS2, LPIN3, DOLPP1, CNTNAP2, CD36, FKBP5, DPP6, BTF3L4, OPA3, ZBTB37, SOCS2, LPP, GOLGA6L10, KIF3B, NKX2-8, RHOU, DBX2, AIF1, TMBIM6, GATA5, HEMGN, CCDC6,
PIGN, SERINC5, PIGR, NFIA, TMCC1, OCLN, BAGE, KPNA6, RBM15B, PIAS2, PAX8, ITPRIPL2, ZNF318, PHF5A, ARHGAP26, SIPA1L2, ST6GAL2, DAZAP2, SEPTIN11, C3orf70, ATPAF1, ZNF578, SIAH3, UVRAG, ZNF678,
GDPD4, FOSB, SPATA2, GYG1, KRTAP2-1, L2HGDH, PRRG1, SETDB2, SLC2A5, SP140L, LRRTM3, CD53, ANO5, UTP20, SBF2, ITPKB, PATE3, PPIL6, IQCJ-SCHIP1, MUC7, ARHGAP32, TMEM60, RUBCN, AMACR, RIMS3,
HCAR2, UBQLN3, C2orf66, HEG1, AACS, NAA38, NSFL1C, COX10, POTEM, STAMBP, NKAPL, TRMT1L, CADM2, MB21D2, STK36, PAPOLB, TENM1, SH2B3, CEP57, CDAN1, UBE2D1, ENDOD1, ONECUT2, UGT2A3, MAN2A2,
MAVS, HMGA2, ERC1, DIP2B, STAM2, PERP, ZNF639, HYAL3, CCDC97, TGFA, PCDH19, ZNRF3, PPP4R3B, CHAMP1, ANTXR2, STOM, JADE2, TMEM170A, TBC1D15, BAG1, WNK4, SLC6A6, PTP4A2, KDM5A, RNF222,
LPGAT1, FUT9, TLR4, IRS2, GSG1L, HR, CDK16, CD46, C1orf198, GPRC5B, LARP1, UFL1, KCNQ3, SIGLEC5, AGPAT4, PFKFB2, S1PR3, FLYWCH1, SNRNP27, SCN4B, SOX11, TTC19, PGR, CCDC3, DUXA,
RUMY2, MAP1B, POU6F1, CDC50A, TRIM41, TNRC18, ZNF471, RAB6B, SYT12, ALG1, BACE1, DPH6, SPN, PAK4, MRPL10, IFT81, PLGLB2, PTP4A1, HLF, AAGAB, SUPT6H, IRS1, WDR37, IKZF2, SP100,
ZC3H7B, CACNA1E, PURB, DNAJC21, RITA1, ATOH8, MLC1, TIMM9, APOOL, ARRB2, RGPD1, TAOK1, PATZ1, RBM18, ZCCHC12, DDX11, KNSTRN, INKA2, CILK1, GABRB2, PDE4DIP, FBXO9, FRMD6, SLC5A1, STRN,
SOX7, GABRA4, IGFBP3, MYLK4, C1orf162, MMP2, MYH11, GJC1, ZSCAN12, PTPRT, TNRC6B, TRIM10, NRK, DPYSL5, CRHR1, CDADC1, CD248, DLG5, LRRC55, CKM, NUS1, TLX1, ENSA, DUSP19, FEM1A,
ITGAV, GALNT12, GPRASP3, SLC7A11, FXN, ADAM29, TNFSF15, YIPF6, KLF3, SOD2, IGLL1, CMBL, NEK8, CXCR5, DNAJC25, AIF1L, EAPP, SLC25A20, TMEM117, ZNF91, LRTM2, SMARCC1, ZNF467, FRK, FAM53B,
LRP2BP, HACD2, ALPK3, SAMD12, RILPL2, SPRED1, MKRN1, SUV39H2, CALML4, PRDM1, UCP3, CYP1B1, PIP4K2B, KMT2A, FRMPD4, LINC02901, TPD52L3, ANKRD16, GPN1, VCAN, PLPP6, ANKRD12, PBRM1, PTPN14, VWC2,
HOXA13, MKLN1, SLC36A2, AGPAT3, SWAP70, TIPE3, ATXN1, IGF2BP2, C5orf46, NSUN6, KRTAP4-2, MASP1, ZNF385A, RUNDC3B, ERAP1, NINL, MFSD6, MAPK14, GPR65, PEAK1, MFAP3L, TOX4, AAK1, ANKS1B, KLF12,
PARM1, ADGRG6, MLEC, IGSF5, PPP1R12B, MAP9, IBA57, NOP14, MAPKAP1, TMEM67, KPNA1, NEK3, GCSAML, UBN2, SHISA7, FGF13, ARRB1, NANOS1, KDELR3, SCAMP1, ZNF572, ATG14, SHMT1, SLC20A2, GLRA3,
KY, HS2ST1, RBM3, LOXL4, DTNA, PHF19, DNAJB6, RAPGEFL1, TMT1A, DSTYK, TMED5, MEF2C, PRKAR2B, ANAPC16, ABHD2, DCTN5, MAPT, HAVCR1, COL25A1, TFDP1, CYP21A2, CTDSPL, RHOA, DENND6A, XPNPEP3,
USP47, CHTOP, ELK1, APOD, SPOUT1, TMEM35B, ZDHHC3, PTPN2, RANBP2, AMIGO2, KLRC4-KLRK1, GSTM2, QPRT, HSPB6, CAB39L, HNRNPH1, DIPK2B, C7, CLIC6, CLCN5, ZDHHC15, FGF19, CAPN12, HSPBAP1, EPHA3,
KLB, LRCH1, SAPCD2, NAV1, GFUS, FGD4, KSR2, IL1RAP, FDX1, ABCC9, SRD5A3, GINS3, AKAP1, FHIT, GAREM2, SPATA31D3, BNC2, NFYA, PPP1R10, AMOTL2, PRR5, CAPN14, ARHGAP11A, PAG1, P2RY10,
FAM76A, SPTLC2, ADGRF3, MYRF, WDR93, DKK3, RNF141, SLC36A1, NELL2, MRAS, ZNF432, FBXO46, KCNAB1, USP9X, EPM2A, PLCXD3, GPC6, KCNQ5, PITPNB, LCOR, PPARGC1B, LONRF2, CCN4, SEPTIN2, BEND3,
WNK3, C2orf69, CALN1, IL33, PRXL2B, C5orf63, BTNL3, PCDHA9, SATB2, PANX1, AMER3, INHBA, ASAP3, AGO4, ADCY6, CCDC13, TBX5, PM20D1, ARID2, IFT43, TYW5, GAL3ST3, HMGN2, GPR4, TXLNB,
CSTF2T, PADI2, ZNF200, ZNF599, ATG12, RBM12B, MINK1, SLC30A8, DRC8, C4orf33, RTKN, PI4K2A, TCAIM, SLC30A7, RNASE13, MREG, GJA3, KLK2, SRSF7, AQP2, ERLEC1, GRM6, KCNMA1, UBN1, HIF3A,
FRAT2, ALKBH8, CLEC16A, PVR, INTS7, PXYLP1, ZMAT4, MICAL2, TET3, B4GALT2, ARHGEF40, TRPM3, ARSD, GGT6, PRMT2IP, KLHL4, KIAA1210, HMGB3, PRPF40A, PPP1R17, IKZF3, CRB2, GRK6, CYTH3, OXER1,
CKAP2, GCNT2, PTPRC, PRRC2B, CETN1, OR9Q1, ARIH1, RASAL2, MSR1, ST8SIA2, MSC, ODF2L, EBLN2, APOL6, DENND11, CPSF6, SBSPON, RBL2, MYO5B, TMCO4, MFF, BACE2, ZNF562, PDX1, GNL1,
NID1, DUSP4, RBPMS, EIF1AY, QSER1, RBMS2, FMNL3, RARS1, FGF18, KDM4C, ENOSF1, SFTPB, KCTD16, CHD2, COA7, ACVR2A, ITGA9, COL4A4, SOHLH2, KLHL6, TRIM2, CORO1C, GCSAM, FBXO36, ADH1B,
SOCS4, DENND2C, TTLL2, NLRP11, HARS1, LRRC8E, GAPVD1, BTRC, SLC11A2, ATXN7L1, TBC1D5, CTSC, ZNF208, SREBF1, RORA, FAF2, STOX2, PRICKLE2, E2F5, ASTN1, ABAT, C16orf82, FAM3A, ZNF250, EXOC5,
GRM1, LTB4R, KIAA0040, DDX60L, TMEM121B, LRRC46, KIAA1755, PMP2, PDGFA, RNF128, CAMK2D, PTPRQ, AMER1, SH3TC2, MR1, FXR1, GUCY1A1, NIBAN1, GOLGA8A, RPS6KA1, C8orf58, CCND1, STYX, PUM1, FAXC,
ADCY7, ATP11A, ZNF780A, LYPD6, UQCRQ, ANKRD33B, BCAT1, SEZ6L, REPIN1, TRIB3, DENND1A, CLDN12, TNFAIP8, C22orf23, TCEAL6, ALDH5A1, ARSB, RBM33, DENND1B, UHRF1, TSHZ2, CTSB, KRTAP5-2, NKX3-2, SCIN,
COL1A2, PPCDC, ELF4, PTCHD1, RHBDD1, PKHD1, SIRT5, ZNF641, CRTC3, GRIA1, NFAT5, DIP2C, PTCH1, PRKCA, N4BP3, TRAF5, TNFSF10, SV2B, KCNJ13, MEGF10, RSU1, GREM2, TMEM106B, ENAM, FRAS1,
C1QTNF3, ENTPD1, UBE3A, OTULINL, TARS1, ACTR2, FZD4, VAPB, TRIM21, SUPT3H, ARHGAP29, GRB10, PRIM1, DPYS, CERS3, GTF2H1, ALG10B, SNX24, PPP1R12A, NETO1, RCBTB1, YAF2, ZNF302, DNTTIP2, SHROOM4,
CLEC4M, SYNPO, ARB2A, RHPN1, DCUN1D5, BACH2, JMJD6, EPB41L4B, CRHR2, SHPK, ATP8A2, MYO7A, METTL8, KLHL42, PACSIN1, RALGPS2, KIF21A, NPAT, RASGRP2, GMEB2, LIPA, CDV3, CYLD, IL36B, H2BC18,
ESM1, KRTAP4-1, ASCL1, NIN, KCNK10, FBXO47, BLTP2, VMA12, PLAG1, ZNF682, PSMF1, SCO1, PATL1, ABCA5, ACHE, PRC1, ATP2B3, USP53, TMPRSS11A, IQGAP1, SYPL2, ZBTB24, SHROOM3, CCR7, CFAP77,
TRDMT1, CYP20A1, GDA, ASCC3, NPHS2, CCDC71L, CCDC169-SOHLH2, SFXN2, SRGN, RUMY1, ERO1B, ZNF607, CYP26B1, ARHGAP24, CEP68, SPTBN2, CTCFL, SEC22C, ENTPD7, TLK2, RIMBP2, FLRT2, SUZ12, CD209, CD83,
GLIS3, ID2, UBA6, KRTAP5-11, FAM89A, SREK1IP1, ZNF334, SLC12A6, ZNF783, INO80, SFXN1, BIN2, ESRRG, PLOD3, TM4SF20, PHOX2B, IFNAR1, ITPRID2, IDI1, NRBP2, PLEKHF2, FADD, SYT13, CYP4F11, EEF2,
CAPZA2, TMOD2, RBM20, CYP8B1, SCN5A, REEP1, FBLN5, IL12RB2, HMGN1, MCC, CCDC73, ACAD9, LIMD1, NPAP1, GATAD2A, ING3, GPATCH2L, NEUROD1, NUMBL, UBE2K, CPLX2, TBC1D26, HTR2C, SHQ1, RSL1D1,
CAMSAP2, DCP1A, RSRC1, PNPLA8, BMI1, CTPS2, TC2N, SMYD1, SLITRK2, PXDC1, AMMECR1L, PRDM16, MTR, EEF2K, TLL2, FUCA1, ZNF782, DSG1, MECR, DSC2, CIP2A, PPP1R16B, ST3GAL1, TRIM59, ALG9,
PHF20L1, SPRY3, HYDIN, BTG1, SMURF1, SLC17A6, ITPRIP, DARS2, MAEA, ELOVL6, KCTD12, EIF4E3, RAB36, TNFRSF19, SLC2A13, ARFIP1, FTCD, ACOT11, GPRC5A, KRT40, TRUB1, SEL1L, CAGE1, MCU, IFNB1,
ARL8A, THRB, GK5, RYBP, GGA2, SOWAHA, LGR4, UACA, UBE2H, RELA, WDR91, HGF, SLAIN2, VXN, KCTD4, JAG1, XKR8, DAAM2, PPP1R3D, GPAM, SFMBT2, GRAMD2A, PPM1B, HTR1F, MMP1,
NEXMIF, HADHA, UBE2QL1, DRAM2, MCM9, PAQR5, CPD, SLC46A1, CDSN, TFEC, DISC1, CEP44, RNASEH2C, ZNF202, ECHDC1, TRIO, MINAR1, SCRT1, SYNJ2, TEX14, UBQLNL, ADAM22, NFIX, GID4, SLC16A7,
PLXNA4, EGR3, H4C8, PIGH, GPR82, B4GALT1, CSNK1G3, PHLDB1, ADCY1, RHBDL3, STUM, NUDT4
